Isopropamide Iodide
Homo sapiens, DSigDB

Evidence: ChEMBL activity

Targets (1):
- KDM4A (lysine demethylase 4A): Potency 25118.9 nM
